Set: HMG box 2
Species: Homo sapiens
Database: Enrichr library Pfam Domains 2019
Set type: genes whose proteins contain a domain or belong to a family
Resource: https://pfam.xfam.org/

Genes (10):
SP100, HMGB3, HMGXB3, HMGB1P1, UBTF, HMGB1, MAEL, HMGB4, HMGB2, TFAM
